Organism: Homo sapiens
Source: DisGeNET, all sources
Class: Congenital Abnormality

Score 0.3 or more (5):
CFTR AQP1 PKHD1 SCT SLC4A2

Score 0.1 to 0.3 (4):
- PRSS1 (serine protease 1)
- SPINK1 (serine peptidase inhibitor Kazal type 1)
- USP9X (ubiquitin specific peptidase 9 X-linked)
- CTRC (chymotrypsin C)

Score below 0.1, mostly text-mined (18):
HNF1B, ADD3, CD14, HMGB1, IFNG, KRAS, MX1, REG1A, ZEB1, TLR3, TP53, SMUG1, PPP1R2C, IL33, MIR145, MIR222, MIR29B1, MIR29B2

Disease: Choledochal Cyst
UMLS: C0008340
